# lens fiber cell differentiation

Organism: Xenopus tropicalis
Source: Gene Ontology annotations
Aspect: biological process
Evidence codes: IBA biological aspect of ancestor; IEA electronic annotation; ISS sequence or structural similarity

The process in which a relatively unspecialized cell acquires specialized features of a lens fiber cell, any of the elongated, tightly packed cells that make up the bulk of the mature lens in the camera-type eye. The cytoplasm of a lens fiber cell is devoid of most intracellular organelles including the cell nucleus, and contains primarily crystallins, a group of water-soluble proteins expressed in vary large quantities.

Genes annotated directly (1):
- tdrd7 (tudor domain containing 7): acts upstream of or within, ISS; IEA | involved in, IBA

Further genes annotated to more specific terms (2):
bfsp1, prox1

Identifier: GO:0070306
Synonyms: lens fibre cell differentiation
Parent terms: is a epithelial cell differentiation; part of lens development in camera-type eye
Child terms with annotated genes: lens fiber cell development (3)
